cellular response to DNA damage stimulus
Mus musculus, miEAA, miRPathDB GO Biological process mature

microRNAs (5):
mmu-miR-1a-3p, mmu-miR-206-3p, mmu-miR-222-3p, mmu-miR-509-5p, mmu-miR-713
